Organism: Schizosaccharomyces pombe
Source: Gene Ontology annotations
Aspect: biological process
Evidence codes: IMP mutant phenotype

Genes annotated directly (1):
- avt5 (vacuolar amino acid transmembrane transporter Avt5): involved in, IMP PMID:20388511

GO term: L-tyrosine transmembrane import into vacuole
The directed movement of L-tyrosine into the vacuole across the vacuolar membrane.
Identifier: GO:0090514
Parent terms: is a tyrosine transport; is a amino acid transmembrane import into vacuole; is a L-alpha-amino acid transmembrane transport
